abnormal frontal lobe morphology
Mus musculus (genes given as human orthologs), Harmonizome dataset MPO Gene-Phenotype Associations

any structural anomaly of the anterior part of the cerebral hemisphere (Mammalian Phenotype Ontology, MP_0000798)

Link: http://www.informatics.jax.org/searches/Phat.cgi?id=MP:0000798
Set type: phenotype
Association: gene-phenotype associations from phenotyping studies of knockout mice
Measurement: association by various assays depending on phenotype

Genes (10):
ATP7B, CHD7, FES, FGF2, MANBA, MAPK8IP3, MECP2, RB1, SOD2, WNT1
